GO term: regulation of response to osmotic stress
Species: Drosophila melanogaster
Database: Gene Ontology annotations
Description: Any process that modulates the rate or extent of the response to osmotic stress.
Identifier: GO:0047484
Parent terms: is a regulation of response to stress
Regulates: regulates response to osmotic stress
Aspect: biological process
Evidence codes: IMP mutant phenotype

Genes annotated directly (1):
- ine (inebriated): involved in, IMP PMID:11861562
